# GCM2 (GCM transcription factor 2)

Organism: Homo sapiens
Source: ChEA3 tissue library, upper GI
Content: genes co-expressed with the factor in samples of this tissue

Co-expressed genes (300):
NXT1P1, NDUFB4P1, MYL12BP2, RPL9P31, CTD-3066C23.1, RPA4, RP11-417L14.1, EEF1A1P36, SLC25A39P1, YWHAZP6, DDO, RP11-1042B17.2, KRTAP5-4, C14orf93, CNTN6, PAMR1, RP11-781E19.1, RP11-156G14.6, POSTN, OSR1, ADAMTS5, PTX3, VWDE, RP11-302I18.1, CCR10,
MAP10, RP11-457M11.6, RPL32P26, RPL23AP43, COL11A1, YY2, CPLX3, RP11-543P15.1, ADAMTS3, ZCCHC8, PROX2, UQCRBP1, NKX3-2, RBBP5, NPIPB6, TMEM81, GABRB2, SLC14A2, AC020983.5, RRAS2, RPS3AP12, ELL, CSTPP1, MAMSTR, ATOH8,
RP11-822E23.6, PGBD1, SIAH3, KCNA4, GPATCH2, PCOLCE2, SLC22A7, KCTD9, HTRA2, SPDYE17, LRRC14, PSMC1P5, SLC35A3, DNLZ, TMPRSS7, OFD1, RP11-762H8.2, CHKB-CPT1B, BEAN1, RP1-228P16.1, GAREM2, ANGPT1, ZNF41, RP11-477G18.1, RP11-534L20.4,
CDK4P1, DAB1, DAQB-143M3.10, ATF4P4, NFKBIZ, BARX1, ALCAM, C6orf89, HNRNPA3P3, NCK1, PISD, TWIST2, KCNG2, NSUN6, JMJD7, RNGTT, ANKRD29, ZNF48, UTP23, GSTM5, RCBTB2, MEST, CLCNKA, CEBPZ, ARFGAP2,
LHFPL6, AC073610.5, RASL11B, SPHK2, RTKN, NAA20, ZNF546, ACO1, MARCKS, ATP6V1C1, RPS6P16, NFIB, SLC22A25, MAK, AC005086.2, PANK4, CFAP97, TIMM13, CARNMT1, HIF1AN, KLHL20, CTD-2542C24.2, MAP1LC3C, STX4, ZNF667,
VNN2, SETD2, TMEM234, PPP4R1L, ZBTB24, RPRM, CDO1, PMF1-BGLAP, MCC, NUCLEOLINP1, ZNF625, TDH, RP11-144L1.8, NPW, TUSC3, KCNN1, CPAMD8, COPB1, PMS2CL, SPRYD4, SLC25A15, RP3-417G15.1, SCRN2, UBE2E1, RP11-20O24.1,
AL354828.2, CENPA, RP11-1023L17.1, FAP, ALDH1A2, MYC, DYM, PPP4R2, IRF2BP1, CXXC5, RP3-342P20.2, GOSR2, PLRG1, ZNF503, PDGFRB, SUCO, F2R, HSP90AA5P, TCF7L1, BIVM, PRL, RP11-79E3.1, RP11-453N18.1, ZNF627, CES4A,
HACD4, KRR1, SH3YL1, TENM3, AP000347.2, SIPA1L1, PILRA, FAM86HP, AGO4, A4GNT, CRTAP, GPR63, B3GALT6, RCN1, MTG1, TBPL2, SLIRP-OT1, ZC2HC1A, HNRNPA3P6, AP006285.1, AP006285.2, ASB8, IL16, ZNF207, GUSBP5,
IGHVII-44-3, SLC26A4, SEMA4F, N4BP2, EIF3I, PATL1, AC016727.3, ADAMTS7P4, SRFBP1, MTND4P15, ADARB2, BBX, AANAT, RP11-383G10.3, HELZ, RASIP1, TYW3, QRSL1, CIAO1, UPK1A, TIMM22, CATSPER2, PBX2, DYNLL2, RP11-213G2.3,
SYNJ2, WRAP53, OR11A1, C14orf39, ST8SIA2, NOP9, METTL14, AC009967.3, ZNF516, TMEM134, TBC1D22A, ADCK1, NLRP8, AL365202.1, WASL, MAP1LC3B2, CNTNAP2, GGACT, EXOC7, SLIT2, MRPL49, LUC7L2, TMEM182, DHRS3, SLC27A1,
PLEKHA8, SHQ1, LEAP2, VSNL1, FLRT3, SCART1, DPY19L1P1, ERGIC2, NDUFAF3, TTC6, RP3-486I3.4, SIRT3, SMYD3, RMND5B, NUP210L, ETV3, AFG2A, PIEZO2, PHEX, AC125232.1, IPO8, LRRC37A2, LTB4R2, N4BP2L2, SMDT1,
PRMT7, SPDYE16, PCCA, SRL, DAPK3, ILDR1, CHMP1B2P, CASKIN2, RPS12, FHOD1, FAS, EIF1AX, ARHGAP12, CHRM2, THBS3, ARAP3, RPS9P1, ACBD6, COL16A1, EDRF1, TRIM38, PWP2, INPP5E, CFAP44, TTI2
